Organism: Homo sapiens
Source: miEAA, GO Annotations indirect mature

microRNAs (66):
- hsa-miR-1-3p
- hsa-miR-10a-5p
- hsa-miR-125a-5p
- hsa-miR-1262
- hsa-miR-1298-5p
- hsa-miR-130a-3p
- hsa-miR-149-5p
- hsa-miR-16-5p
- hsa-miR-186-5p
- hsa-miR-192-5p
- hsa-miR-200a-3p
- hsa-miR-206
- hsa-miR-20a-5p
- hsa-miR-218-5p
- hsa-miR-221-3p
- hsa-miR-222-3p
- hsa-miR-23a-3p
- hsa-miR-23a-5p
- hsa-miR-23b-3p
- hsa-miR-26b-5p
- hsa-miR-342-3p
- hsa-miR-3652
- hsa-miR-381-3p
- hsa-miR-4266
- hsa-miR-4430
- hsa-miR-4505
- hsa-miR-4701-3p
- hsa-miR-548a-5p
- hsa-miR-548ab
- hsa-miR-548ad-5p
- hsa-miR-548ae-5p
- hsa-miR-548ak
- hsa-miR-548am-5p
- hsa-miR-548ap-5p
- hsa-miR-548aq-5p
- hsa-miR-548ar-5p
- hsa-miR-548as-5p
- hsa-miR-548au-5p
- hsa-miR-548ay-5p
- hsa-miR-548az-5p
- hsa-miR-548b-5p
- hsa-miR-548bb-5p
- hsa-miR-548c-5p
- hsa-miR-548d-5p
- hsa-miR-548h-5p
- hsa-miR-548i
- hsa-miR-548j-5p
- hsa-miR-548n
- hsa-miR-548o-5p
- hsa-miR-548t-5p
- hsa-miR-548w
- hsa-miR-548y
- hsa-miR-5589-5p
- hsa-miR-559
- hsa-miR-5787
- hsa-miR-595
- hsa-miR-636
- hsa-miR-648
- hsa-miR-651-5p
- hsa-miR-6736-5p
- hsa-miR-6760-5p
- hsa-miR-6776-5p
- hsa-miR-6842-3p
- hsa-miR-6888-5p
- hsa-miR-889-5p
- hsa-miR-890

microRNA set: gap junction hemi-channel activity (GO:0055077)
